Organism: Homo sapiens
Source: Orphanet rare diseases and associated genes

Associated genes (1):
- GRIN2A (glutamate ionotropic receptor NMDA type subunit 2A): disease-causing germline mutation(s), PMID:20890276

Disease: Early-onset epileptic encephalopathy and intellectual disability due to GRIN2A mutation
Early-onset epileptic encephalopathy and intellectual disability due to GRIN2A mutation is a rare intellectual disability and epilepsy syndrome characterized by global developmental delay and mild to profound intellectual disability, multiple types of usually intractable focal and generalized seizures with variable abnormal EEG findings, and bilateral progressive parenchymal volume loss and thin corpus callosum on brain MRI.
Identifier: ORPHA:289266
Parent terms: is a Childhood-onset epilepsy syndrome; is a Rare syndromic intellectual disability without multiple congenital anomalies/dysmorphic syndrome
